Organism: Homo sapiens
Source: Gene Ontology annotations
Aspect: biological process
Evidence codes: IBA biological aspect of ancestor; IDA direct assay; IEA electronic annotation; IMP mutant phenotype; ISS sequence or structural similarity

Genes annotated directly (10):
- TRAIP (TRAF interacting protein): involved in, ISS
- HMCES (5-hydroxymethylcytosine binding, ES cell specific): involved in, IDA PMID:37519246; IDA PMID:37950866; IEA; IBA
- VCPIP1 (valosin containing protein interacting protein 1): involved in, IDA PMID:32649882; IBA
- SPRTN (SprT-like N-terminal domain): involved in, IDA PMID:27852435; IDA PMID:27871365; IDA PMID:27871366; IDA PMID:32152270; 5 more
- FAM111B (FAM111 trypsin like peptidase B): involved in, IBA
- VCP (valosin containing protein): involved in, IDA PMID:32152270
- FAM111A (FAM111 trypsin like peptidase A): involved in, IDA PMID:32165630; IBA
- TEX264 (testis expressed 264, ER-phagy receptor): involved in, IDA PMID:32152270; IBA
- BRIP1 (BRCA1 interacting DNA helicase 1): involved in, IDA PMID:36608669
- GCNA (germ cell nuclear acidic peptidase): involved in, IMP PMID:30914427

GO term: protein-DNA covalent cross-linking repair
The removal of covalent cross-link between DNA and a protein.
Identifier: GO:0106300
Synonyms: resolution of protein-DNA covalent cross-linking
Parent terms: is a DNA repair
